Organism: Macaca mulatta
Source: Gene Ontology annotations
Aspect: molecular function
Evidence codes: IBA biological aspect of ancestor; IEA electronic annotation

Genes annotated directly (4):
- SLIT1 (slit guidance ligand 1): enables, IBA; IEA
- SLIT3 (slit guidance ligand 3): enables, IBA; IEA
- TGFB1I1 (transforming growth factor beta 1 induced transcript 1): enables, IEA
- SLIT2 (slit guidance ligand 2): enables, IBA; IEA

GO term: Roundabout binding
Binding to Roundabout (ROBO) receptor, a transmembrane receptor.
Identifier: GO:0048495
Parent terms: is a signaling receptor binding
